# Memory B cell, Intestine

Organism: Homo sapiens
Source: CellMarker 2.0
Tissue: Intestine
Condition: normal

Marker genes (1):
- MS4A1 (membrane spanning 4-domains A1): experiment (PMID 32603654)

Cell Ontology: CL:0000787
Papers: Molecular Pathways of Colon Inflammation Induced by Cancer Immunotherapy. Cell 2020 (PMID 32603654)
